Gene set: Hypogonadism isolated hypogonadotropic
Species: Homo sapiens
Database: Enrichr library Rare Diseases AutoRIF ARCHS4 Predictions
Set type: genes associated with a disease
Resource: https://amp.pharm.mssm.edu/geneshot/

Genes (200):
ACIN1, ACSM5, ACSS3, ADAMTS7, ADGRL2, ADH6, AFDN, AFF4, AGPAT4, ALB, ALDH4A1, ALPL, AOX1, APOH, ARAP3, ARHGAP33, ARHGAP35, ARHGEF11, ARHGEF40, ARID1A, ARID3B, ASGR2, ATN1, ATRN, AUTS2,
BAG6, BAZ2A, BRPF3, CACHD1, CDC42BPB, CDH2, CECR2, CELSR3, CEMIP2, CHD4, CHD7, CIC, COL18A1, CPB2, CREBBP, CTIF, CYP11A1, CYP17A1, CYP4F3, DAG1, DBN1, DCHS1, DDB1, DDX17, DIDO1,
DPYSL3, DPYSL4, DPYSL5, DVL3, DYNC1H1, EFS, EP300, EP400, EPHX1, EXTL3, F2, F9, FADS2, FAM168A, FAM168B, FAM171A2, FBN3, FOXO4, FRAS1, FSCN1, FTCD, FUS, FZD3, GLDC, GLI3,
GNB1, GPC4, GRIK5, GTF2I, GTF2IP4, GYG2, HCFC1, HECTD4, HIP1, HNRNPA0, HPR, HS6ST1, HTT, IGF2BP2, IGF2R, IGFBP2, IL17RD, ILF3, INHA, INHBB, KDM3B, KDM4B, KIF1B, LRP1, LRRN1,
LSM14B, LSS, MACROH2A2, MAGED4B, MAGI1, MAML1, MAP4K4, MARCKSL1, MAT1A, MEGF8, MEX3A, MGRN1, MIDN, MLLT1, MSL1, MST1, MST1P2, MTCL2, MYH10, NAV2, NCKAP5L, NEO1, NINL, NISCH, NLGN2,
NR5A1, OBSL1, OGA, ORM2, PAH, PBX2, PEG3, PLCG1, PLGLB2, PLXNA1, POLR2A, POR, PPP6R2, PROC, PRR12, PRRC2B, PSG1, PTMS, PTOV1, PTPRG, PTPRS, RARRES2, RCOR2, RERE, RP11-958N24.1,
SALL1, SALL2, SBK1, SCARB1, SELENON, SEMA6A, SERPINA5, SERPINF2, SFPQ, SH3PXD2B, SIN3B, SKI, SLC22A1, SMAD4, SMARCA1, SMARCA4, SMARCD1, SMO, SOX12, SPTAN1, SRCAP, SREBF2, SRRM2, SULT2A1, SYNGAP1,
TBC1D16, TCAF1, TECPR2, TENM3, TNPO2, TNRC6A, TRIM24, TRIM71, TRRAP, TSPAN18, TTYH3, UBR4, ULK1, VANGL2, WDFY3, WDR82, YLPM1, ZBTB12, ZC3H7B, ZCCHC14, ZMYM3, ZNF219, ZNF423, ZNF618, ZSWIM8
